Organism: Homo sapiens
Source: Gene Ontology annotations
Aspect: molecular function
Evidence codes: IDA direct assay

Genes annotated directly (1):
- IL1RN: enables, IDA PMID:1830582

GO term: interleukin-1 type II receptor antagonist activity
Blocks the binding of interleukin-1 to interleukin-1 type II receptors.
Identifier: GO:0045353
Synonyms: IL-1ra type II
Parent terms: is a interleukin-1 receptor antagonist activity
